Organism: Homo sapiens
Source: Probes & Drugs

Targets (9):
- HPGD (15-hydroxyprostaglandin dehydrogenase): biochemical pActivity 5.0
- FFP: biochemical pActivity 4.3
- ALDH1A1 (aldehyde dehydrogenase 1 family member A1): biochemical pActivity 4.6
- FTL (ferritin light chain): biochemical pActivity 4.45
- MAPT (microtubule associated protein tau): biochemical pActivity 4.6
- ALOX15 (arachidonate 15-lipoxygenase): biochemical pActivity 4.4
- LMNA (lamin A/C): biochemical pActivity 4.75
- KDM4E (lysine demethylase 4E): biochemical pActivity 4.55
- HSD17B10 (hydroxysteroid 17-beta dehydrogenase 10): biochemical pActivity 5.0

Compound: PD232459
